Organism: Bos taurus
Source: Gene Ontology annotations
Aspect: molecular function
Evidence codes: IEA electronic annotation; ISS sequence or structural similarity

Genes annotated directly (1):
- IGF1R: enables, IEA; ISS

GO term: insulin-like growth factor receptor activity
Combining with insulin-like growth factor receptor ligand and transmitting the signal across the plasma membrane to initiate a change in cell activity.
Identifier: GO:0005010
Synonyms: IGF receptor activity; IGF-activated receptor activity; insulin-like growth factor-activated receptor activity
Parent terms: is a transmembrane receptor protein tyrosine kinase activity
